# hippocampal

Organism: Homo sapiens
Source: Harmonizome dataset GeneRIF Biological Term Annotations
Set type: biological term
Association: gene-biological term associations from literature-supported statements describing functions of genes
Measurement: association by literature curation

Genes (218):
ABCA1 ABCB1 ACHE ACSL4 ADAM22 ADCY1 ADCYAP1 ADIPOQ ADNP ADNP2 ADORA2A AGMAT AKT1 AMFR APEX1 APOC1 APOD APOE APP APPL1 AQP4 ARHGEF9 ARTN ATF3 BDNF
C5AR1 C9orf72 CACNA1C CALB1 CAMK2A CARD10 CASP3 CBS CCK CDC42 CDK5 CDK5R1 CHRM1 CHRM3 CHRNA4 CHRNB2 CNR1 CNTF CNTNAP2 COMT CREB1 CRH CRHBP CRHR1 CXCL10
CXCL8 CXCR4 CYP19A1 CYP46A1 DAO DAOA DBN1 DCX DENND2B DISC1 DLG4 DRD1 DRD2 DRD5 DTNBP1 EGFR EID1 EIF2S1 EPO EPOR FGF14 FKBP5 FMR1 FOXO3 GABBR1
GABRG1 GABRG2 GABRG3 GAD1 GFAP GLUD1 GPHN GPM6A GPR85 GRIA1 GRIA2 GRIK4 GRIN1 GRIN2A GRIN2B GRIN3B GRIP1 GRM1 GRM2 GRM3 GRM5 GRN GSK3B HCN1 HCN2
HDAC2 HLA-C HSD11B1L HTR1A HTR2A HTT IGF2 IL1B IL1RAPL1 IL1RN IL6 INSR KALRN KCND2 KCNJ2 KCNK1 KMT2B KPNA2 LEP LHX5 LIMK1 LRRK2 MAP2 MAPK1 MAPT
MARCKS MECP2 MET MIR134 MIR204 MIR218-1 MMP9 NAB1 NFE2L2 NGF NOS1 NOS3 NOTCH1 NQO2 NR2E1 NR3C1 NRG1 NRGN NRTN NTRK3 NTSR1 P2RX7 PARP1 PATZ1 PCDH11X
PCDH11Y PDE8B PEBP1 PIK3CG PLAT POU5F1 PPARG PPP1R9B PPP3CB PPP3CC PRDX1 PRKCA PRKD1 PRNP PSEN1 PSPN PTEN PTGS2 PVALB RAPGEF4 RELN REM2 RICTOR RIT1 ROR1
ROR2 RPS6KA5 RTN4 RTN4R RYR3 S100A4 SCN1A SCN1B SCN2A SCN3B SCN8A SELENOH SEMA5B SGK1 SLC12A2 SLC16A7 SLC17A7 SLC1A2 SLC6A4 SLC7A11 SLC9A5 SNAP91 SNCA SOD1 SORL1
STIM1 STIM2 STIP1 STX4 STX8 SYP TARDBP THBS1 TLR4 TNF TNFRSF1B TOMM40 TSC22D3 TUBA1A VCAN VEGFA VSNL1 WWC1
